Relations of Homo sapiens POLR3A in curated interaction databases, through Pathway Commons

POLR3A interacts with AMOTL1 (HPRD) [PMID 16055720]; ARID1A (HPRD) [PMID 16055720]; ASB13 (BioGRID) [PMID 24337577]; ASB7 (IntAct/BioGRID) [PMID 28514442, 33961781]; ASF1A (BioGRID) [PMID 23602572]; AURKB (IntAct/BioGRID) [PMID 32707033]; BDP1 (BioGRID/HPRD) [PMID 11416169, 35271311]; BRD3 (BioGRID) [PMID 30554943]; BRD4 (BioGRID) [PMID 32416067]; CAD (HPRD) [PMID 16055720]; CAPN2 (BioGRID) [PMID 33961781]; CD74 (IntAct/BioGRID) [PMID 30833792]; CDH5 (IntAct/BioGRID) [PMID 28514442, 33961781]; CFDP1 (HPRD) [PMID 16055720]; CHIC1 (BioGRID) [PMID 33961781]; CHM (IntAct) [PMID 19615732]; CHTF18 (HPRD) [PMID 16055720]; CIAO1 (BioGRID) [PMID 37689310]; CIC (BioGRID) [PMID 29844126]; CPSF1 (HPRD) [PMID 16055720]; CPSF6 (HPRD) [PMID 16055720]; CRCP (IntAct/BioGRID) [PMID 22939629, 24981860, 26344197, 33558764, 33558766, 35271311]; CSNK2A1 (BioGRID) [PMID 35271311]; CSNK2A2 (BioGRID) [PMID 35271311]; DDX3X (HPRD) [PMID 16055720].
POLR3A interacts with DHX30 (HPRD) [PMID 16055720]; DIAPH1 (HPRD) [PMID 16055720]; DNAAF10 (BioGRID) [PMID 24981860, 28561026]; EGLN3 (BioGRID) [PMID 26972000]; EPRS1 (HPRD) [PMID 16055720]; EVA1C (IntAct/BioGRID) [PMID 26186194, 28514442, 33961781]; EWSR1 (IntAct/BioGRID) [PMID 20211142]; FTL (BioGRID) [PMID 33961781]; GPN1 (BioGRID) [PMID 17643375, 33961781]; GPN3 (IntAct/BioGRID) [PMID 26186194, 28514442, 33961781]; GRK6 (IntAct/BioGRID) [PMID 32707033]; GTF2B (BioGRID) [PMID 11416169]; GTF3C3 (BioGRID) [PMID 26344197]; H1-5 (BioGRID) [PMID 35831314]; HABP4 (BioGRID) [PMID 28695742]; HAX1 (BioGRID) [PMID 32877691]; HDAC1 (BioGRID) [PMID 26344197]; HDAC2 (BioGRID) [PMID 26344197]; HECTD1 (BioGRID) [PMID 33711283]; HIRA (BioGRID) [PMID 23602572]; HNRNPK (HPRD) [PMID 16055720]; HNRNPL (HPRD) [PMID 16055720]; HNRNPU (HPRD) [PMID 16055720]; IKBKG (IntAct/BioGRID) [PMID 20211142]; IPO9 (BioGRID) [PMID 26344197].
POLR3A interacts with IRAK1 (IntAct/BioGRID) [PMID 32707033]; JAK3 (IntAct/BioGRID) [PMID 32707033]; KSR2 (IntAct/BioGRID) [PMID 32707033]; LRRK2 (IntAct) [PMID 31046837]; LURAP1 (BioGRID) [PMID 33961781]; MAF1 (IntAct/BioGRID) [PMID 26186194, 28514442, 33961781]; MAP4K1 (IntAct/BioGRID) [PMID 32707033]; MAX (BIND) [PMID 12808131]; MCC (BioGRID) [PMID 33961781]; MRPL11 (BioGRID) [PMID 26344197]; MRPL17 (BioGRID) [PMID 26344197]; MRPL2 (BioGRID) [PMID 26344197]; MRPL22 (BioGRID) [PMID 26344197]; MRPL24 (BioGRID) [PMID 26344197]; MRPL54 (BioGRID) [PMID 26344197]; MRPS7 (BioGRID) [PMID 26344197]; MYC (BIND/IntAct/BioGRID) [PMID 12808131, 21150319, 29467282]; MYL12B (BioGRID) [PMID 35271311]; MYZAP (BioGRID/HPRD) [PMID 16055720, 24981860]; NEDD4 (BioGRID/HPRD) [PMID 16055720]; NEK7 (IntAct/BioGRID) [PMID 32707033]; NTRK1 (BioGRID) [PMID 25921289]; NUDCD3 (IntAct) [PMID 25036637]; NUDT21 (HPRD) [PMID 16055720]; PALS1 (IntAct) [PMID 28514442].
POLR3A interacts with PCBD1 (IntAct/BioGRID) [PMID 20211142]; PDRG1 (BioGRID) [PMID 24981860]; PFDN2 (IntAct/BioGRID) [PMID 24981860, 25036637, 33961781]; PFDN6 (BioGRID) [PMID 24981860]; PIH1D1 (IntAct/BioGRID) [PMID 24981860, 26186194, 28514442, 33961781]; PIPSL (BioGRID) [PMID 33961781]; PKP2 (BioGRID/HPRD) [PMID 11416169]; PLEKHA4 (BioGRID) [PMID 31091453]; POLR1A (BioGRID) [PMID 22939629, 24981860, 26344197]; POLR1B (BioGRID) [PMID 24981860, 26344197]; POLR1C (IntAct/BioGRID) [PMID 22939629, 24981860, 26344197, 28514442, 33558764, 33558766 and 3 more]; POLR1D (IntAct/BioGRID) [PMID 22939629, 24981860, 26344197, 33558764, 33558766, 33961781 and 1 more]; POLR1E (BioGRID) [PMID 24981860]; POLR1G (BioGRID) [PMID 24981860]; POLR1H (BioGRID) [PMID 24981860]; POLR2A (BioGRID/HPRD) [PMID 16055720, 24981860, 26344197]; POLR2B (BioGRID/HPRD) [PMID 16055720, 24981860, 26344197]; POLR2C (BioGRID/HPRD) [PMID 16055720, 24981860, 34079125]; POLR2D (BioGRID) [PMID 24981860]; POLR2E (IntAct/BioGRID/HPRD) [PMID 16055720, 22939629, 24981860, 26344197, 28514442, 33558764 and 3 more]; POLR2F (IntAct/BioGRID) [PMID 24981860, 26496610, 33558764, 33558766, 33961781, 35271311]; POLR2G (BioGRID) [PMID 24981860]; POLR2H (IntAct/BioGRID) [PMID 17283126, 22939629, 24981860, 26344197, 33558764, 33558766 and 1 more]; POLR2I (BioGRID) [PMID 24981860]; POLR2J (BioGRID) [PMID 24981860].
POLR3A interacts with POLR2K (IntAct/BioGRID) [PMID 24981860, 33558764, 33558766, 35271311]; POLR2L (IntAct/BioGRID) [PMID 24981860, 33558764, 33558766, 33961781, 35271311]; POLR2M (BioGRID/HPRD) [PMID 16055720, 24981860]; POLR3B (IntAct/BioGRID) [PMID 22939629, 24981860, 26344197, 33558764, 33558766, 33674783 and 2 more]; POLR3C (IntAct/BioGRID) [PMID 22939629, 26344197, 33558764, 33558766, 35271311, 35831314]; POLR3D (IntAct/BioGRID) [PMID 12391170, 22939629, 24981860, 26186194, 26344197, 28514442 and 5 more]; POLR3E (IntAct/BioGRID/HPRD) [PMID 12391170, 24981860, 26344197, 26496610, 28514442, 33558764 and 4 more]; POLR3F (IntAct/BioGRID/HPRD) [PMID 11416169, 26344197, 33558764, 33558766, 35271311, 35831314]; POLR3G (IntAct/BioGRID) [PMID 26344197, 33558764, 33558766, 35271311, 35831314]; POLR3GL (IntAct/BioGRID) [PMID 28514442, 33961781, 35271311, 35831314]; POLR3H (IntAct/BioGRID) [PMID 17643375, 22939629, 24981860, 26344197, 33558764, 33558766 and 3 more]; POLR3K (IntAct/BioGRID) [PMID 24981860, 26344197, 33558764, 33558766, 33961781, 35271311]; PPP1CA (IntAct/BioGRID) [PMID 26186194, 28330616, 28514442, 33961781]; PPP1CC (IntAct/BioGRID) [PMID 26186194, 28514442, 33961781]; PPP1R15A (BioGRID) [PMID 33961781]; PPP2R2C (BioGRID) [PMID 26186194]; PRKACG (IntAct/BioGRID) [PMID 32707033]; PRKN (BioGRID) [PMID 35509820]; PRPF8 (HPRD) [PMID 16055720]; PRPS2 (BioGRID) [PMID 33961781]; PSKH2 (IntAct/BioGRID) [PMID 32707033]; PSMD12 (BioGRID) [PMID 35271311]; PSMD2 (BioGRID) [PMID 35271311]; PSMD3 (BioGRID) [PMID 35271311]; PSME1 (BioGRID) [PMID 33961781].
POLR3A interacts with PTGES3 (IntAct/BioGRID) [PMID 25036637, 33961781, 35271311]; RAE1 (BioGRID) [PMID 19615732]; RAPGEF2 (HPRD) [PMID 16055720]; RBP4 (BioGRID) [PMID 33961781]; RECQL4 (BioGRID) [PMID 29229926]; RICTOR (BioGRID) [PMID 35973513]; RIGI (BioGRID) [PMID 32513696]; RPAP1 (BioGRID) [PMID 17643375]; RPAP2 (BioGRID/HPRD) [PMID 16055720, 17643375, 24981860]; RPAP3 (IntAct/BioGRID/HPRD) [PMID 16055720, 17643375, 24981860, 25036637, 28561026, 33961781]; RPRD1A (BioGRID) [PMID 24981860]; RPRD1B (BioGRID) [PMID 24981860]; RPRD2 (BioGRID) [PMID 24981860]; RPS3A (HPRD) [PMID 16055720]; RPS5 (BioGRID) [PMID 26344197]; RUVBL1 (IntAct/BioGRID) [PMID 28514442, 33961781]; RUVBL2 (IntAct/BioGRID) [PMID 28514442, 28561026, 33961781]; RYBP (IntAct/BioGRID) [PMID 34316702]; SERBP1 (BioGRID) [PMID 28695742]; SKAP1 (IntAct/BioGRID) [PMID 26186194, 28514442, 33961781]; SLC7A6OS (BioGRID) [PMID 28561026]; SMARCA4 (BioGRID) [PMID 26344197]; SMARCA5 (BioGRID) [PMID 22939629, 26344197]; SMARCB1 (BioGRID) [PMID 35831314]; SMARCC1 (HPRD) [PMID 16055720].
POLR3A interacts with SRSF7 (HPRD) [PMID 16055720]; STAU1 (BioGRID) [PMID 30948266]; TAF1 (BIND) [PMID 12808131]; TBP (BioGRID) [PMID 35271311]; TESK2 (IntAct/BioGRID) [PMID 32707033]; THRAP3 (HPRD) [PMID 16055720]; TIPARP (BioGRID) [PMID 35439318]; TRIM28 (BioGRID) [PMID 29955894]; TRIM52 (BioGRID) [PMID 33961781]; TRIM67 (BioGRID) [PMID 36215168]; TRMT1L (BioGRID) [PMID 35271311]; TSR1 (BioGRID) [PMID 26344197]; TSSK6 (IntAct/BioGRID) [PMID 32707033]; TUFM (BioGRID) [PMID 26344197]; UBN1 (BioGRID) [PMID 23602572]; URI1 (BioGRID/HPRD) [PMID 16055720, 24981860, 27780869, 28561026]; UXT (IntAct/BioGRID) [PMID 24981860, 28514442, 33961781]; VIRMA (BioGRID) [PMID 29507755]; VPS18 (BioGRID) [PMID 22939629]; VPS33A (BioGRID) [PMID 29778605]; WBP2 (HPRD) [PMID 16055720]; YBX1 (HPRD) [PMID 16055720]; ZNHIT2 (BioGRID) [PMID 28561026]; ZRANB1 (BioGRID) [PMID 35944360].
POLR3A is affected by magnesium(2+) (IntAct) [PMID 14681455, 33558764, 35133940]; zinc(2+) (IntAct) [PMID 14681455, 33558764, 35133940].
POLR3A is in a complex with CRCP (IntAct) [PMID 14681455, 33558764, 35133940]; POLR1C (IntAct) [PMID 14681455, 33558764, 35133940]; POLR1D (IntAct) [PMID 14681455, 33558764, 35133940]; POLR2E (IntAct) [PMID 14681455, 33558764, 35133940]; POLR2F (IntAct) [PMID 14681455, 33558764, 35133940]; POLR2H (IntAct) [PMID 14681455, 33558764, 35133940]; POLR2K (IntAct) [PMID 14681455, 33558764, 35133940]; POLR2L (IntAct) [PMID 14681455, 33558764, 35133940]; POLR3B (IntAct) [PMID 14681455, 33558764, 35133940]; POLR3C (IntAct) [PMID 14681455, 33558764, 35133940]; POLR3D (IntAct) [PMID 14681455, 33558764, 35133940]; POLR3E (IntAct) [PMID 14681455, 33558764, 35133940]; POLR3F (IntAct) [PMID 14681455, 33558764, 35133940]; POLR3G (IntAct) [PMID 14681455, 33558764, 35133940]; POLR3GL (IntAct) [PMID 14681455, 33558764, 35133940]; POLR3H (IntAct) [PMID 14681455, 33558764, 35133940]; POLR3K (IntAct) [PMID 14681455, 33558764, 35133940].